# centrosome (GO:0005813)

Organism: Caenorhabditis elegans
Source: WormEnrichr library GO Cellular Component 2018
Set type: genes annotated to a Gene Ontology cellular component

Genes (74):
kin-19, klp-7, cye-1, szy-20, top-1, nud-2, paa-1, ift-74, che-2, zyg-8, ran-5, npp-9, air-1, sep-1, oma-1, zyg-1, zyg-12, rfip-1, ebp-1, cls-2, plk-1, ZK1127.4, dyf-3, cyb-2.1, zyg-9,
bbs-4, cyb-2.2, dyf-6, gip-1, ptr-25, pph-4.1, grdn-1, T12C9.7, rga-3, air-2, oma-2, rsa-1, cyb-1, dli-1, ubr-4, tac-1, sys-1, rsa-2, rack-1, dyf-11, ift-20, car-1, dnc-2, ZK430.5, mex-5,
ift-81, che-13, tpxl-1, dyrb-1, pie-1, pig-1, npp-16, spd-5, spd-2, cdc-14, bbs-1, evl-20, cyb-3, cdc-42, mbk-2, nekl-1, tbg-1, cmd-1, dnc-1, zen-4, ebp-2, wrn-1, let-92, mdf-2
